Organism: Homo sapiens
Source: Harmonizome dataset GeneRIF Biological Term Annotations
Set type: biological term
Association: gene-biological term associations from literature-supported statements describing functions of genes
Measurement: association by literature curation

Genes (14):
ADRA1A ADRA1B ADRA1D ADRB3 AR HPGD LOC647859 MIR200B MYOCD PAX2 PTGS2 SOX9 TP53 TSHZ3

Set: ureter
The tube that carries urine from the kidney to the bladder. (BRENDA Tissue and Enzyme Source Ontology, BTO_0001409)
